Compound: ANTISENSE OLIGONUCLEOTIDES
Species: Homo sapiens
Database: DGIdb

Targets (33):
- SOCS3 (suppressor of cytokine signaling 3): NCI
- RTN4 (reticulon 4): NCI
- NOP2 (NOP2 nucleolar protein): NCI
- CCL1 (C-C motif chemokine ligand 1): NCI
- CDKN2C (cyclin dependent kinase inhibitor 2C): NCI
- CD4 (CD4 molecule): NCI
- E2F1 (E2F transcription factor 1): NCI
- MAT1A (methionine adenosyltransferase 1A): NCI
- RUNX2 (RUNX family transcription factor 2): NCI
- PLK1 (polo like kinase 1): NCI
- S100A2 (S100 calcium binding protein A2): NCI
- HRAS (HRas proto-oncogene, GTPase): NCI
- CBL (Cbl proto-oncogene): NCI
- CEACAM5 (CEA cell adhesion molecule 5): NCI
- GFAP (glial fibrillary acidic protein): NCI
- TERT (telomerase reverse transcriptase): NCI
- DUSP1 (dual specificity phosphatase 1): NCI
- INPPL1 (inositol polyphosphate phosphatase like 1): NCI
- LIF (LIF interleukin 6 family cytokine): NCI
- LRP1 (LDL receptor related protein 1): NCI
- NR4A3 (nuclear receptor subfamily 4 group A member 3): NCI
- PXN (paxillin): NCI
- BLK (BLK proto-oncogene, Src family tyrosine kinase): NCI
- CTSK (cathepsin K): NCI
- AGTR1 (angiotensin II receptor type 1): NCI
- IL11 (interleukin 11): NCI
- ADAMTSL4-AS1 (ADAMTSL4 antisense RNA 1): NCI
- CCN1 (cellular communication network factor 1): NCI
- RELA (RELA proto-oncogene, NF-kB subunit): NCI
- SERPINH1 (serpin family H member 1): NCI
- TGFB1 (transforming growth factor beta 1): NCI
- GFRA1 (GDNF family receptor alpha 1): NCI
- TRPV1 (transient receptor potential cation channel subfamily V member 1): NCI
